Organism: Xenopus tropicalis
Source: Alliance of Genome Resources disease annotations
Evidence codes: IEA electronic annotation

Associated genes (1):
- ttr (transthyretin): implicated via orthology, IEA based on TTR (Hsa)

Disease: carpal tunnel syndrome 1
A carpal tunnel syndrome that has material basis in heterozygous mutation in the TTR gene on chromosome 18q12.1.
Identifier: DOID:0070466
Synonyms: CTS1
Parent terms: is a autosomal dominant disease; is a carpal tunnel syndrome
